Disease: Achlorhydria
Species: Rattus norvegicus
Database: Rat Genome Database disease ontology annotations
Description: A lack of HYDROCHLORIC ACID in GASTRIC JUICE despite stimulation of gastric secretion.
Identifier: DOID:9001295
Synonyms: Achylia Gastrica; Hypochlorhydria
Parent terms: is a stomach disease; is a Acid-Base Imbalance
Evidence codes: IAGP association of genotype and phenotype; IEP expression pattern; ISO sequence orthology

Genes annotated directly (4):
- Kcnq1<dfk>: IAGP PMID:16368876
- Tlr9 (toll-like receptor 9): ISO PMID:20038537
- Kcnq1 (potassium voltage-gated channel subfamily Q member 1): IAGP PMID:16368876
- Tff1 (trefoil factor 1): IEP PMID:11903739
